# PMC5971224 SF1

Organism: Homo sapiens
Source: Enrichr library PFOCR Pathways 2023
Set type: genes read from a pathway figure of a published paper
Resource: https://pfocr.wikipathways.org/

Genes (10):
NIPAL4, SLC27A4, DGAT2, CERS3, ALOXE3, LIPN, ALOX12B, ELOVL4, ALDH3A2, TG

Study: PMC5971224
